Organism: Homo sapiens
Source: DisGeNET, all sources
Class: Neoplastic Process

Score 0.1 to 0.3 (1):
- BRAF (B-Raf proto-oncogene, serine/threonine kinase)

Score below 0.1, mostly text-mined (35):
- RET (ret proto-oncogene)
- PPARG (peroxisome proliferator activated receptor gamma)
- PTCH1 (patched 1)
- F9 (coagulation factor IX)
- TAS2R38 (taste 2 receptor member 38)
- CCDC6 (coiled-coil domain containing 6)
- NRAS (NRAS proto-oncogene, GTPase)
- PAX8 (paired box 8)
- KRAS (KRas proto-oncogene, GTPase)
- HRAS (HRas proto-oncogene, GTPase)
- TP53 (tumor protein p53)
- ALK (ALK receptor tyrosine kinase)
- APLP2 (amyloid beta precursor like protein 2)
- CD34 (CD34 molecule)
- CDKN1B (cyclin dependent kinase inhibitor 1B)
- KRT19 (keratin 19)
- LGALS3 (galectin 3)
- MCM3 (minichromosome maintenance complex component 3)
- NRCAM (neuronal cell adhesion molecule)
- PCP4 (Purkinje cell protein 4)
- PIK3CA (phosphatidylinositol-4,5-bisphosphate 3-kinase catalytic subunit alpha)
- PIK3CB (phosphatidylinositol-4,5-bisphosphate 3-kinase catalytic subunit beta)
- PIK3CD (phosphatidylinositol-4,5-bisphosphate 3-kinase catalytic subunit delta)
- PIK3CG (phosphatidylinositol-4,5-bisphosphate 3-kinase catalytic subunit gamma)
- RRM2 (ribonucleotide reductase regulatory subunit M2)
- EZR (ezrin)
- NCOA4 (nuclear receptor coactivator 4)
- GRIP1 (glutamate receptor interacting protein 1)
- IPCEF1 (interaction protein for cytohesin exchange factors 1)
- GPR155 (G protein-coupled receptor 155)
- MIR181A2 (microRNA 181a-2)
- MIR222 (microRNA 222)
- MIR99B (microRNA 99b)
- MIR375 (microRNA 375)
- MIR146B (microRNA 146b)

Disease: Follicular Variant Thyroid Gland Papillary Carcinoma
UMLS: C3714651
